Organism: Rattus norvegicus
Source: Gene Ontology annotations
Aspect: molecular function
Evidence codes: IDA direct assay

Genes annotated directly (1):
- Cebpg (CCAAT/enhancer binding protein gamma): enables, IDA PMID:1377818

GO term: RNA polymerase II cis-regulatory region sequence-specific DNA binding, bending
Binding to a specific upstream regulatory DNA sequence (transcription factor recognition sequence or binding site) located in cis relative to the transcription start site (i.e., on the same strand of DNA) of a gene transcribed by RNA polymerase II, and distorting the original structure of DNA, typically a straight helix, into a bend, or increasing the bend if the original structure was intrinsically bent due to its sequence.
Identifier: GO:0044377
Parent terms: is a RNA polymerase II cis-regulatory region sequence-specific DNA binding; is a sequence-specific DNA binding, bending
